Structure: Cppppaa
Species: Caenorhabditis elegans
Database: Alliance of Genome Resources curated wild-type expression
Description: Embryonic cell of pedigree Cppppaa.
Identifier: WBbt:0006452
Parent terms: is a body wall muscle cell from C lineage; is a embryonic cell; is a DMR muscle

Genes expressed here (2):
- hlh-1 (Myoblast determination protein 1 homolog): (Nematoda Life Stage, immunohistochemistry) PMID:2175254; (Nematoda Life Stage, RNA in situ) PMID:7607073
- pha-1 (F-box domain-containing protein;FTH domain-containing protein): (Nematoda Life Stage, in situ reporter) PMID:7607088
